GO term: negative chemotaxis
Species: Xenopus tropicalis
Database: Gene Ontology annotations
Description: The directed movement of a motile cell or organism towards a lower concentration of a chemical.
Identifier: GO:0050919
Synonyms: chemoaversion; chemorepulsion
Parent terms: is a chemotaxis
Aspect: biological process
Evidence codes: IBA biological aspect of ancestor; IEA electronic annotation

Genes annotated directly (1):
- plxna4 (plexin A4): acts upstream of or within, IEA

Genes annotated directly: involved in, IBA (15):
sema3a, sema3d, sema4c, sema3b, sema4b, slit2, slit1, sema3c, sema4a, sema4d, sema3e, sema3f, slit3, sema7a, sema3fl
